ATP5I
Homo sapiens, Harmonizome dataset Pathway Commons Protein-Protein Interactions

ATP synthase, H+ transporting, mitochondrial Fo complex, subunit E. Mitochondrial ATP synthase catalyzes ATP synthesis, utilizing an electrochemical gradient of protons across the inner membrane during oxidative phosphorylation. It is composed of two linked multi-subunit complexes: the soluble catalytic core, F1, and the membrane-spanning component, Fo, which comprises the proton channel. The F1 complex consists of 5 different subunits (alpha, beta, gamma, delta, and epsilon) assembled in a ratio of 3 alpha, 3 beta, and a single representative of the other 3. The Fo seems to have nine subunits (a, b, c, d, e, f, g, F6 and 8). This gene encodes the e subunit of the Fo complex. Alternative splicing results in multiple transcript variants.[provided by RefSeq, Jun 2010] (NCBI Entrez Gene Database, 521)

Link: http://www.ncbi.nlm.nih.gov/gene/521
Set type: interacting protein
Association: protein-protein associations from low-throughput or high-throughput protein-protein interaction data
Measurement: association by data aggregation

Genes (593):
MACROD1, SMARCA4, SRP14, SUCLA2, RNF2, CCT7, YBX1, ACAT1, DIAPH1, NQO1, EFTUD2, RPS25, XPO1, GART, SDCBP, RPS3A, KRT6A, IPO7, HNRNPH1, PPIA, ANXA1, KIDINS220, SART3, RAN, RPL7A,
PYCR1, WDR77, FARSB, GMPS, EIF4A3, RPL10A, EDC4, ITGA4, CCT2, GSTK1, PSME3, SF1, RPS16, DBT, RPL7, HSPA1B, HNRNPC, SNRNP70, PCMT1, HNRNPA2B1, KRT16, WDR36, DAZAP1, TCP1, GP1BB,
GNB1L, SSBP1, CAD, XRCC5, PMVK, HBA2, CAPN1, TXN, SMARCA5, RPL17, CAPZA1, HBG2, EIF3L, RPS5, HBE1, SLC25A13, RPL8, ACTR3, DDX5, VDAC1, SLC25A10, PPP1CB, RPS24, PTPN11, AP2S1,
TOMM34, AFDN, LMNB1, ACSM3, PTBP1, RPS19, ATP5MG, HSPE1, CLIC1, RPS7, PSMD3, RPL18, RPL24, TAGLN2, COASY, PHB1, EPS15L1, NONO, HSPA9, EPN1, PFKL, UBE2NL, YWHAB, ATP5PD, PRDX2,
MYH9, PNP, SFPQ, RPS4X, ARF4, RPLP0, CLTC, ARL2, PSMA4, RPS26, ACTB, RSL1D1, RPS23, ATP5MF, PSMC5, IGF2BP2, DDX17, PPID, ABCE1, APOE, RPS15A, MCM2, ATP5F1C, EMD, RPL21,
CSNK2B, LMNA, NUP155, TCERG1, HADHA, MCM7, SNRNP200, TRAP1, RAP2B, MBNL1, RAC2, ILF2, NUDC, MATR3, DNMT1, PGAM5, RPL32, RPL23, HNRNPR, NAPA, CSNK1A1, COPA, DHX30, HSPD1, TTLL12,
MACROH2A1, DNM2, DRG1, RPS11, NAA15, PHGDH, PSMD9, PFKP, SNRPD3, HSD17B10, CCT5, GCN1, GRB2, INPPL1, HSPA5, RAP1B, ESYT1, ANKHD1, GALK1, AGO3, KPNB1, PSMB1, SEC31A, SPTBN1, PCBP1,
ARPC3, RFC4, KRT2, CBL, PFN1, CCT6A, FUBP1, RPL10, CBX3, PRMT5, NAA38, YWHAE, MEMO1, ARCN1, RPL30, CACYBP, S100A8, CYCS, CCT4, RUVBL2, LYPLA2, STON2, RARS1, EEF1G, TUFM,
HIP1R, ZNF16, IPO8, LRPPRC, QPCTL, HSP90AB1, NDUFS3, FASN, RPS9, CCT3, MAP4, HNRNPU, PRDX6, VTA1, ALDOA, TARDBP, PDHA1, PPIH, ACO2, MCM5, RPL35, RPL11, PRPF8, MTHFD1, RCC2,
SNRPD1, UBC, PPT1, EPRS1, HNRNPL, PCM1, IGF2BP1, CLTA, RPS13, AP2M1, ELAVL1, QKI, EEF1D, FLNB, ESD, DYNC1H1, RPL15, HMGB2, HNRNPM, CTSH, CTSD, LRRC59, CNOT1, RPL13, SLC2A1,
CFL1, YES1, NSUN2, NDUFS1, CCT8, SEC24C, UBE2M, SYNCRIP, SAR1B, EEF1A1, CD2AP, CHMP4B, RPS3, PPA1, SNRPF, HNRNPA3, SEPTIN7, PSMA7, HNRNPDL, PIN1, VAMP8, PPP1CA, HNRNPH3, TARS1, SLC25A22,
NACA, PLEC, YWHAZ, HBZ, ARF5, EIF4B, LYPLA1, UBAP2L, RBM10, PTS, NR2F6, UTP18, MACF1, SLC25A1, HMGA1, FLOT1, XPO5, RBM3, H3-4, ETF1, PFDN2, YTHDF2, RPS18, RPS2, LONP1,
SMCHD1, TIAL1, BMI1, ANP32B, MRTO4, SRSF1, PTPN23, DNAJA1, RPL26, MYCBP, UCK2, FLNC, PDCD6, PPP2R1A, ALDH18A1, FSCN1, HEATR1, RPL38, S100A7, VIM, STMN1, HNRNPD, DDX42, AP2A1, TRIM21,
ATP5F1A, AKR7A2, RPL31, CAPRIN1, RCC1, PSMC6, H4C6, H1-4, SCRIB, NOP56, LARP1, APRT, RPL5, VARS1, CHMP2A, TOP2A, TYMS, RPL27A, CSE1L, SF3B3, GTF2B, CAPNS1, KRT9, DMAC2L, RPS6,
LSM3, BOLA2, RPL4, TPR, DDX39B, IGF2R, CDIPT, KRT8, VDAC2, DDX21, IGHG1, SYK, ITGA5, PSMD11, DNAJC7, GLRX3, HK2, EIF4G1, RAVER1, SRP9, SLC25A3, MCM4, RPL19, TTC9C, STOM,
EEF2, RPS28, MDM2, AK2, DDOST, BLVRB, PIK3R2, TFAM, NTPCR, EIF4E, ATP5F1B, CCAR1, RPL13A, KIF2C, GOLGA7, PHF5A, ITSN2, MYO18A, RACK1, MAPRE1, TUBB4B, UBR4, PRMT1, UPF1, BYSL,
PES1, TAF9, VPS35, SNRPD2, HSPA8, PABPC4, FLNA, NUP210, RBM14, HIP1, AGO2, RPL27, PICALM, PSMA1, PUM1, SSRP1, KRT19, RPS21, RBMX, ADAMTSL4, PSMD2, PRRC2C, CORO1C, HNRNPAB, SLIRP,
PI4KA, NUP214, MIF, ACTN4, CAPZB, TNRC6B, DARS1, GAPDH, H2AC4, LGALS1, EBNA1BP2, CPSF7, DHX16, ACP1, MAPK1, EIF2S1, VASP, PRDX1, ACTR2, IPO5, DECR1, RPSA, DDX6, PSMB2, CIRBP,
STAT5B, DDX1, TOP1, CRKL, EIF4H, H2BC13, PDCD10, HP1BP3, NUDT21, SMAD2, DDX3X, RBM4, TUBB, EIF4G2, KHSRP, VCP, HSPB1, RPS20, MYBBP1A, NDUFA2, SDHB, ERLIN1, HBG1, TNPO1, ANKRD17,
BUB3, DBN1, ALYREF, PDCD6IP, ATXN2L, TUBB6, LDHA, RPL12, SARS1, IMMT, SRI, AIMP2, RPS12, PSMD13, H1-10, DNAJA2, GNAI3, MRPL19, HNRNPA1, VAPA, GANAB, RPL6, DHX15, PTGES3, PARP1,
MTREX, RPS10P5, PPIL1, CHCHD3, FOS, ATP5F1D, QARS, VCAM1, TBC1D15, PABPC1, RPL23A, RXRB, MRPS23, PAFAH1B3, HNRNPK, FERMT3, EIF3E, PCBP2, AGK, SRM, EIF3K, U2AF2, SRSF9, EEF1B2, GSTP1,
G3BP1, HSP90AA1, PSMD12, EIF3C, MDN1, MRPL43, PRKDC, FKBP4, CHD4, ATP5PF, AARS1, YARS1, RPL18A, PPP1CC, EIF3D, RAB35, AGO4, EIF3A, UBL5, SLC25A5, XRCC6, EPS15, ATAD3A, ZYX, FBL,
SRSF6, RPA1, DNAJB11, PRPF3, STIP1, KPNA2, PHB2, IST1, RPN1, SNX3, TMPO, MARS1, RPL22, RAB10, EIF3I, RAC1, RANBP1, NUP93, NUCLEOLIN, CNBP, RPL3, TNRC6A, LARS1, NRF1, ACTC1,
FUBP3, TUBA1A, RPS14, VCL, DDX18, HNRNPA0, ATP5PB, JAK1, SCAP, IARS1, SDHA, NUP188, SND1, PAICS, MYL6, FUS, CDK1, RPS27
